Dexmedetomidine hydrochloride
Homo sapiens, DSigDB

Evidence: approved drug, PubChem bioassay activity

Targets (3):
- ADRA2A (adrenoceptor alpha 2A)
- ADRA2C (adrenoceptor alpha 2C)
- ADRA2B (adrenoceptor alpha 2B)
